Organism: Candida albicans SC5314
Source: Gene Ontology annotations
Aspect: molecular function
Evidence codes: ISM sequence model

Genes annotated directly (6):
- tV(AAC)6 (tRNA-Val): enables, ISM PMID:9023104
- tV(AAC)1 (tRNA-Val): enables, ISM PMID:9023104
- tV(AAC)3 (tRNA-Val): enables, ISM PMID:9023104
- tV(AAC)2 (tRNA-Val): enables, ISM PMID:9023104
- tV(AAC)4 (tRNA-Val): enables, ISM PMID:9023104
- tV(AAC)5 (tRNA-Val): enables, ISM PMID:9023104

GO term: GUU codon-amino acid adaptor activity
A triplet codon-amino acid adaptor activity that recognizes a GUU codon.
Identifier: GO:0033449
Synonyms: GTT codon-amino acid adaptor activity
Parent terms: is a triplet codon-amino acid adaptor activity
